Organism: Bos taurus
Source: Gene Ontology annotations
Aspect: biological process
Evidence codes: IEA electronic annotation

Genes annotated directly (2):
- ATP13A2 (ATPase cation transporting 13A2): involved in, IEA
- SHH (sonic hedgehog signaling molecule): involved in, IEA

Further genes annotated to more specific terms (62):
SESN2 TGFB1 LARP7 HDAC3 TFRC BMP4 PPP3CB UFM1 PTPN22 CABP1 TYK2 LEP CLDN18 PARP9 EFCAB7 CREBBP MCRS1 DTX3L MEPCE CHP2 PARK7 BAG3 CTNNA1 SIN3A CDH1
CHP1 FERMT1 YWHAB NGFR HCLS1 ECT2 TARDBP LATS2 POLR1A YWHAZ TERT PRKCD RAB23 LATS1 EDN1 JUP ZC3H12A YAP1 IPO7 ZPR1 APOD ILRUN MTOR CDK5RAP3 LIMK2
MARK3 PRKD1 TESK1 RBM22 EP300 NMD3 TPR PIK3R1 TMEM98 PIK3R2 TRIM28 AKT1

GO term: regulation of protein localization to nucleus
Any process that modulates the frequency, rate or extent of protein localization to nucleus.
Identifier: GO:1900180
Synonyms: regulation of protein localisation to nucleus; regulation of protein localization in cell nucleus; regulation of protein localization in nucleus
Parent terms: is a regulation of protein localization
Regulates: regulates protein localization to nucleus
Child terms with annotated genes: regulation of protein import into nucleus (30); negative regulation of protein localization to nucleus (18); positive regulation of protein localization to nucleus (44); regulation of protein localization to nucleolus (4); regulation of protein localization to Cajal body (2)
